Organism: Homo sapiens
Source: TransmiR v3, ChIP-seq

Level 1: binding at a predicted promoter (1):
hsa-mir-12136

Level 2: binding at a promoter supported by high-throughput data (1):
- hsa-mir-612

Transcription factor: ZNF717 (zinc finger protein 717)
